Relations of Homo sapiens LYRM4 in MSigDB transcription factor motif sets, through Pathway Commons

LYRM4 has its expression controlled by MAZ.